Organism: Xenopus tropicalis
Source: Gene Ontology annotations
Aspect: biological process
Evidence codes: IEA electronic annotation

Genes annotated directly (1):
- not: acts upstream of or within, IEA

GO term: notochord formation
The formation of the notochord from the chordamesoderm. The notochord is composed of large cells packed within a firm connective tissue sheath and is found in all chordates at the ventral surface of the neural tube. In vertebrates, the notochord contributes to the vertebral column.
Identifier: GO:0014028
Parent terms: is a anatomical structure formation involved in morphogenesis; part of nervous system development; part of notochord morphogenesis
